Curated Gene Ontology annotations of one organism
Evidence codes: ISS sequence or structural similarity

ERAD pathway (biological process, GO:0036503)
- TOR1A (Torsin-1A): involved in, ISS

activation of GTPase activity (biological process, GO:0090630)
- RHOG (Rho-related GTP-binding protein RhoG): involved in, ISS

cell adhesion (biological process, GO:0007155)
- TOR1A: involved in, ISS

cell chemotaxis (biological process, GO:0060326)
- RHOG: involved in, ISS

cytoplasmic translation (biological process, GO:0002181)
- RPS26 (Small ribosomal subunit protein eS26): involved in, ISS

intermediate filament cytoskeleton organization (biological process, GO:0045104)
- TOR1A: involved in, ISS

neuron projection development (biological process, GO:0031175)
- TOR1A: involved in, ISS

nuclear envelope organization (biological process, GO:0006998)
- TOR1A: involved in, ISS

nuclear membrane organization (biological process, GO:0071763)
- TOR1A: involved in, ISS

organelle organization (biological process, GO:0006996)
- TOR1A: involved in, ISS

positive regulation of protein localization to plasma membrane (biological process, GO:1903078)
- RHOG: involved in, ISS

positive regulation of synaptic vesicle endocytosis (biological process, GO:1900244)
- TOR1A: involved in, ISS

protein deneddylation (biological process, GO:0000338)
- TOR1A: involved in, ISS

protein folding (biological process, GO:0006457)
- TOR1A: involved in, ISS

protein localization to nucleus (biological process, GO:0034504)
- TOR1A: involved in, ISS

regulation of dopamine uptake involved in synaptic transmission (biological process, GO:0051584)
- TOR1A: involved in, ISS

regulation of protein localization to cell surface (biological process, GO:2000008)
- TOR1A: acts upstream of positive effect, ISS

synaptic vesicle transport (biological process, GO:0048489)
- TOR1A: involved in, ISS

wound healing, spreading of cells (biological process, GO:0044319)
- TOR1A: involved in, ISS

ATP hydrolysis activity (molecular function, GO:0016887)
- TOR1A: enables, ISS

ATP-dependent protein folding chaperone (molecular function, GO:0140662)
- TOR1A: enables, ISS

potassium channel activity (molecular function, GO:0005267)
- ABCC8 (ATP-binding cassette sub-family C member 8): enables, ISS

cytoplasm (cellular component, GO:0005737)
- RPS26: located in, ISS

cytoplasmic side of rough endoplasmic reticulum membrane (cellular component, GO:0098556)
- RPS26: located in, ISS

cytosolic small ribosomal subunit (cellular component, GO:0022627)
- RPS26: part of, ISS

endoplasmic reticulum lumen (cellular component, GO:0005788)
- TOR1A: located in, ISS

endoplasmic reticulum membrane (cellular component, GO:0005789)
- TOR1A: located in, ISS

growth cone (cellular component, GO:0030426)
- TOR1A: located in, ISS

mitochondrial large ribosomal subunit (cellular component, GO:0005762)
- MRPL12 (Large ribosomal subunit protein bL12m): part of, ISS

mitochondrion (cellular component, GO:0005739)
- MRPL12: located in, ISS

nuclear envelope (cellular component, GO:0005635)
- TOR1A: located in, ISS

plasma membrane (cellular component, GO:0005886)
- ABCC8: located in, ISS

ribosome (cellular component, GO:0005840)
- RPS26: part of, ISS

rough endoplasmic reticulum (cellular component, GO:0005791)
- RPS26: located in, ISS

secretory granule (cellular component, GO:0030141)
- TOR1A: located in, ISS

synaptic vesicle (cellular component, GO:0008021)
- TOR1A: located in, ISS

Organism: Cricetus cricetus
